Organism: Homo sapiens
Source: Harmonizome dataset Pathway Commons Protein-Protein Interactions
Set type: interacting protein
Association: protein-protein associations from low-throughput or high-throughput protein-protein interaction data
Measurement: association by data aggregation

Genes (5):
- ALB (albumin)
- NHERF1 (NHERF family PDZ scaffold protein 1)
- NHERF2 (NHERF family PDZ scaffold protein 2)
- NHERF4 (NHERF family PDZ scaffold protein 4)
- PDZK1 (PDZ domain containing 1)

Set: SLCO1A2
solute carrier organic anion transporter family, member 1A2. This gene encodes a sodium-independent transporter which mediates cellular uptake of organic ions in the liver. Its substrates include bile acids, bromosulphophthalein, and some steroidal compounds. The protein is a member of the SLC21A family of solute carriers. Alternative splicing of this gene results in multiple transcript variants. [provided by RefSeq, Dec 2008] (NCBI Entrez Gene Database, 6579)
Link: http://www.ncbi.nlm.nih.gov/gene/6579
